Organism: Homo sapiens
Source: Gene Ontology annotations
Aspect: biological process
Evidence codes: IBA biological aspect of ancestor; IDA direct assay; IEA electronic annotation; IMP mutant phenotype; ISS sequence or structural similarity

Genes annotated directly (6):
- LRRC8A (leucine rich repeat containing 8 VRAC subunit A): involved in, IMP PMID:29769723; IDA PMID:30095067; ISS; IBA; 1 more
- LRRC8B (leucine rich repeat containing 8 VRAC subunit B): involved in, IMP PMID:24790029; IMP PMID:28193731; IBA; IEA
- LRRC8C (leucine rich repeat containing 8 VRAC subunit C): involved in, IMP PMID:24790029; ISS; IBA; IEA
- LRRC8D (leucine rich repeat containing 8 VRAC subunit D): involved in, IMP PMID:24790029; IDA PMID:32415200; IBA; IEA
- LRRC8E (leucine rich repeat containing 8 VRAC subunit E): involved in, IMP PMID:24790029; IBA; IEA
- PANX1 (pannexin 1): involved in, ISS; IEA

Genes annotated directly: involved in, IEA (26):
- AQP6 (aquaporin 6)
- SLC4A3 (solute carrier family 4 member 3)
- SLC4A4 (solute carrier family 4 member 4)
- SLC19A1 (solute carrier family 19 member 1)
- TMEM87A (transmembrane protein 87A)
- GPHRA (golgi pH regulator A)
- SLC4A9 (solute carrier family 4 member 9)
- SLC26A5 (solute carrier family 26 member 5)
- SLC13A1 (solute carrier family 13 member 1)
- DCD (dermcidin)
- CCT8L2 (chaperonin containing TCP1 subunit 8 like 2)
- SLC1A2 (solute carrier family 1 member 2)
- VDAC1 (voltage dependent anion channel 1)
- VDAC3 (voltage dependent anion channel 3)
- SLC17A3 (solute carrier family 17 member 3)
- P2RX5 (purinergic receptor P2X 5)
- SLC4A10 (solute carrier family 4 member 10)
- MCOLN3 (mucolipin TRP cation channel 3)
- CLCN2 (chloride voltage-gated channel 2)
- VDAC2 (voltage dependent anion channel 2)
- SLC4A5 (solute carrier family 4 member 5)
- MCOLN1 (mucolipin TRP cation channel 1)
- SLC4A2 (solute carrier family 4 member 2)
- GPHRB (golgi pH regulator B)
- SLC39A14 (solute carrier family 39 member 14)
- SLC4A7 (solute carrier family 4 member 7)

Further genes annotated to more specific terms (104):
- ANO7 (anoctamin 7)
- CLCN7 (Cl-/H+ antiporter 7)
- SLC25A27 (solute carrier family 25 member 27)
- CLIC6 (CLIC family member 6)
- SLC26A3 (solute carrier family 26 member 3)
- GABRB2 (gamma-aminobutyric acid type A receptor subunit beta2)
- GABRR1 (gamma-aminobutyric acid type A receptor subunit rho1)
- BEST1 (bestrophin 1)
- CLCNKA (chloride voltage-gated channel Ka)
- CLCN1 (chloride voltage-gated channel 1)
- GLRA1 (glycine receptor alpha 1)
- SLC17A6 (solute carrier family 17 member 6)
- SLC17A7 (solute carrier family 17 member 7)
- ANO1 (anoctamin 1)
- OCA2 (OCA2 melanosomal transmembrane protein)
- SLC12A7 (solute carrier family 12 member 7)
- GABRG2 (gamma-aminobutyric acid type A receptor subunit gamma2)
- CLCN3 (Cl-/H+ antiporter 3)
- BEST4 (bestrophin 4)
- CLCA4 (chloride channel accessory 4)
- KCNK1 (potassium two pore domain channel subfamily K member 1)
- TMC4 (transmembrane channel like 4)
- CFTR (CF transmembrane conductance regulator)
- ANO5 (anoctamin 5)
- GABRG3 (gamma-aminobutyric acid type A receptor subunit gamma3)
- ANO2 (anoctamin 2)
- SLC4A1 (solute carrier family 4 member 1 (Diego blood group))
- PACC1 (proton activated chloride channel 1)
- CLCA1 (chloride channel accessory 1)
- GABRA4 (gamma-aminobutyric acid type A receptor subunit alpha4)
- BSND (barttin CLCNK type accessory subunit beta)
- CLCA2 (chloride channel accessory 2)
- SLC6A2 (solute carrier family 6 member 2)
- CLIC4 (CLIC family member 4)
- GLRA3 (glycine receptor alpha 3)
- CLIC2 (CLIC family member 2)
- SLC17A8 (solute carrier family 17 member 8)
- SLC26A1 (solute carrier family 26 member 1)
- GABRR2 (gamma-aminobutyric acid type A receptor subunit rho2)
- SLC26A2 (solute carrier family 26 member 2)
- GABRQ (gamma-aminobutyric acid type A receptor subunit theta)
- GABRA6 (gamma-aminobutyric acid type A receptor subunit alpha6)
- SLC1A7 (solute carrier family 1 member 7)
- GABRD (gamma-aminobutyric acid type A receptor subunit delta)
- GLRA2 (glycine receptor alpha 2)
- GABRG1 (gamma-aminobutyric acid type A receptor subunit gamma1)
- GABRP (gamma-aminobutyric acid type A receptor subunit pi)
- SLC26A9 (solute carrier family 26 member 9)
- ANO3 (anoctamin 3)
- GABRA2 (gamma-aminobutyric acid type A receptor subunit alpha2)
- CLCC1 (chloride channel CLIC like 1)
- ANO10 (anoctamin 10)
- SLC12A8 (solute carrier family 12 member 8)
- SLC12A6 (solute carrier family 12 member 6)
- CLIC3 (CLIC family member 3)
- SLC5A5 (solute carrier family 5 member 5)
- FXYD3 (FXYD domain containing ion transport regulator 3)
- ANO9 (anoctamin 9)
- CHGB (chromogranin B)
- SLC26A11 (solute carrier family 26 member 11)
- ANO4 (anoctamin 4)
- ANO6 (anoctamin 6)
- SLC5A6 (solute carrier family 5 member 6)
- CLCNKB (chloride voltage-gated channel Kb)
- UCP2 (uncoupling protein 2)
- SLC1A1 (solute carrier family 1 member 1)
- SLC4A8 (solute carrier family 4 member 8)
- SLC1A3 (solute carrier family 1 member 3)
- SLC26A4 (solute carrier family 26 member 4)
- CLCN5 (Cl-/H+ antiporter 5)
- SLC1A4 (solute carrier family 1 member 4)
- SLC26A8 (solute carrier family 26 member 8)
- ANO8 (anoctamin 8)
- CLIC1 (CLIC family member 1)
- GABRA1 (gamma-aminobutyric acid type A receptor subunit alpha1)
- GABRB3 (gamma-aminobutyric acid type A receptor subunit beta3)
- TTYH1 (tweety family member 1)
- BEST2 (bestrophin 2)
- SLC6A1 (solute carrier family 6 member 1)
- MFSD8 (major facilitator superfamily domain containing 8)
- SLC25A14 (solute carrier family 25 member 14)
- SLC12A2 (solute carrier family 12 member 2)
- SLC12A4 (solute carrier family 12 member 4)
- SLC12A3 (solute carrier family 12 member 3)
- APOL1 (apolipoprotein L1)
- SLC12A5 (solute carrier family 12 member 5)
- GABRR3 (gamma-aminobutyric acid type A receptor subunit rho3)
- CASR (calcium sensing receptor)
- BEST3 (bestrophin 3)
- SLC26A10P (solute carrier family 26 member 10, pseudogene)
- SLC26A7 (solute carrier family 26 member 7)
- KCNK2 (potassium two pore domain channel subfamily K member 2)
- SLC12A9 (solute carrier family 12 member 9)
- GLRB (glycine receptor beta)
- CLCN6 (Cl-/H+ antiporter 6)
- TTYH3 (tweety family member 3)
- SLC12A1 (solute carrier family 12 member 1)
- GABRA5 (gamma-aminobutyric acid type A receptor subunit alpha5)
- GABRA3 (gamma-aminobutyric acid type A receptor subunit alpha3)
- TTYH2 (tweety family member 2)
- SLC26A6 (solute carrier family 26 member 6)
- GABRB1 (gamma-aminobutyric acid type A receptor subunit beta1)
- GABRE (gamma-aminobutyric acid type A receptor subunit epsilon)
- CLCN4 (Cl-/H+ antiporter 4)

GO term: monoatomic anion transmembrane transport
The process in which a monoatomic anion is transported across a membrane. Monatomic anions (also called simple anions) are negatively charged ions consisting of exactly one atom.
Identifier: GO:0098656
Synonyms: anion transmembrane transport
Parent terms: is a monoatomic anion transport; is a monoatomic ion transmembrane transport
Child terms with annotated genes: chloride transmembrane transport (109); fluoride transmembrane transport (1); iodide transmembrane transport (2)
